renal carcinoma
Xenopus tropicalis, Alliance of Genome Resources disease annotations

A kidney cancer that derives from the lining of the proximal convoluted tubule (the very small tubes in the kidney that filter the blood and remove waste products).

Identifier: DOID:4451
Synonyms: carcinoma of kidney; kidney carcinoma
Parent terms: is a kidney cancer; is a carcinoma
Child terms with annotated genes: renal cell carcinoma (249)
Evidence codes: IEA electronic annotation

Associated genes (8):
- mcph1 (microcephalin 1): marker via orthology, IEA based on MCPH1 (Hsa)
- cdk9 (cyclin-dependent kinase 9): implicated via orthology, IEA based on SGV1 (Sce)
- junb (jun B proto-oncogene): marker via orthology, IEA based on Junb (Rno)
- jun (jun proto-oncogene): marker via orthology, IEA based on Jun (Rno)
- letmd1 (LETM1 domain containing 1): marker via orthology, IEA based on LETMD1 (Hsa)
- fosl2 (FOS-like antigen 2): marker via orthology, IEA based on Fosl2 (Rno)
- jund (jun D proto-oncogene): marker via orthology, IEA based on Jund (Rno)
- fosl1 (FOS-like antigen 1): marker via orthology, IEA based on Fosl1 (Rno)

Further genes annotated to more specific terms (248):
csf1r, pnmt.2, wnt11, gstm1, gsr, agtr2, cdkn2b, kat8, map2k1, rela, egfr, kdm6a, vegfa, apcs.3, pik3r1, apc, LOC100491384, abcg2, anxa1.3, ptgs2, gata2, bsg, LOC100489735, cdh1, kcnh1,
egln2, LOC100497323, pdgfrb, cyp1a1, agtr1, alb, lep, smad4, srsf2, egln3, LOC108645503, iscu, thra, vwf, LOC100487533, il4r, cdh3, bcl2, LOC100491049, fto, dll4, pdpn, tnfrsf1a, skp2, flcn,
msh2, pcna, cav1, LOC100491547, cd44, bmp4, apcs.2, XB5821669, bcl2l1, atp5mc2, map3k8, timp3, pld2, pak4, angpt1, egln1, mett, muc1, crp.1, ogg1, ep300, LOC100485347, hnf1b, anxa1, cdkn1b,
XB5802829, xrcc1, srsf7, stat3, igf1r, bad, tlr9, LOC101733847, vegfb, f2, LOC100485824, hnf1a, tfe3, tnf, LOC100491548, pnmtl, met, bak1, LOC101731924, srsf4, tnfrsf10b, fgfr1, ppat, LOC100497944, rnf139,
birc5, insr, vhl, birc2, comt.2, amacr, srsf5, XB5846576, gstt1, pfas, c4a, srsf6, LOC100485981, erbb2, ctnna1, ccne1, ctnnb1, nrp1, mlh1, bmp7, lnpep, LOC100485680, wif1, st14, crp.2,
pdgfra, mhc2-dab, LOC101730710, mapk1, casp3.2, frs2, inmt, LOC100496871, rb1, kdm6b, XB5945007, ghrh, LOC108645664, gata1, myc, tgfb1, slc49a4, ccnb1, tert, epas1, kdrl, bmp6, LOC100492223, mmp2, fgf2,
cxcl12, pdcd1, cad, LOC105948365, smad2, fn1, fas, hif1a, LOC100485189, tf, LOC100496615, pak6, nr3c1, XB5873751, mmp9.2, LOC116412074, cdc14b, kras, cdk4, anxa2, rassf1, ccnd1, LOC100135405, LOC100493051, nme2,
adgrb1, pmepa1, bax, XB5846730, LOC100491286, LOC100497161, kdm4c, LOC100497639, tsc2, nnmt, pak1, XB5814630, pbrm1, sparc, comt, txnip, mtor, fhit, mthfr, manf, LOC100494927, ca9, cxcr4, LOC100491214, jup,
LOC100488536, mgp, sfrp1, LOC101732468, timp4, timp1, prcc, XB5771954, LOC100491890, ddr1, atp5po, btg2, smarcb1, LOC101735031, arnt, timd4, srsf1, tp73, LOC100491215, ackr3, kank1, thrb, atp5pb, pdgfb, kit,
LOC100490385, tp53, timp2, ptgs1, xiap, cdk2, eng, nf2, erbb4, LOC100492889, ccnb1.2, pten, cxcr2, ctla4, smarcc1, aurka, akt1, tymp, setd2, stat3.2, mok, LOC100492062, mmp1
